Transcription factor: NFIX (nuclear factor I X)
Species: Homo sapiens
Database: ChEA3 tissue library, circulatory
Content: genes co-expressed with the factor in samples of this tissue

Co-expressed genes (300):
BACE1 ZCCHC24 HEG1 MN1 MXRA8 CREB3L1 PCDHGC3 COL1A1 LGALS3BP LOXL1 TIMP2 COL1A2 TEAD3 B3GNT9 PCOLCE VASN CTIF COL6A2 CACNG7 COL6A1 GLI2 OSMR ADAMTS2 ECM1 EFEMP2
TSHZ3 EMILIN1 SLC16A2 GLIS3 BCL9L SIDT2 PCDHGB5 RECK PTGIS B4GALT1 ARHGEF40 RP11-48O20.5 SSC5D MACROH2A2 PARVA CNTNAP1 DENND2B TBC1D20 CCDC80 RP11-29H23.5 RARG ALDH1L2 C1R TEAD1 FZD2
CERCAM ACOX2 LARP6 GATA6 CLEC11A EVC GATA4 FBLN2 RAB7B BET1L GPR176 PACS1 PGRMC2 SDC3 ARHGAP1 PIANP PKDCC C1orf198 PIK3R2 MFAP5 STS HSPB6 MEIS3 SNX33 CMKLR2
C11orf24 COL16A1 ZFHX4 GLIS2 EPB41L1 FN1 FAM168A PDLIM2 IGFBP6 TMEM198 AEBP1 VDR CLIP3 PPP3CB ZNF703 FRMPD4 SH2D4A SLC2A10 ITGBL1 SEZ6L2 PRRX1 MAPRE3 SLC6A9 NXPH4 PRR16
ASS1 KIRREL1 MSC DVL3 TM6SF2 SERPINH1 FKBP10 CLMP FBN1 CORO2B SNAI2 PKD2 MRC2 SYNC SCARF2 JAKMIP3 STRADB CEMIP ZHX2 ALAD C20orf141 ARNT2 ZHX3 TPBG GGT7
PCDHGA12 GPC1 SLIT3 GDF10 SEC24D C22orf46P BCL3 ALDH3B1 TRAM1 LMO4 ANKRD13A LMO7 SMIM10L2B INHA MRAS ZNF503 PPARD C3 DIPK1A ZNF444P1 CD200 CNOT12 C1S ANXA11 CUX1
KCTD11 CHPF DACT1 PCDHGA2 CFB MMP2 FAM20C BMP1 RP11-301M17.1 ISLR ATP6V1B1 TSKS ATXN10 COPZ2 SLC13A3 SMARCD3 LRP1 DOK5 CIMAP1C TMEM8B ITM2C THBS2 PPIEL LOX C6orf89
C1QTNF1 DYNLL2 TAFA5 MBTPS2 TNS3 MAGED1 SERPINE2 UST PODN PTPRQ CD248 PKNOX2 BRSK1 RNF112 SYDE1 PRAF2 MXRA7 NID2 RAD23B BMPER UBQLN2 GRIN2D TRIM8 NT5C1B IL1R1
SEMA3C SERTAD2 SSH1 HIBADH AC024937.6 THY1 CAPN5 DOK4 LURAP1L RTL8C RTL9 MRGPRF PPDPF PTGS1 CACNG8 ORMDL3 CYTH3 ARHGEF25 HCG4 HEPH SFRP1 EXT1 COL6A3 TAGLN L3HYPDH
AC234582.1 AKR1C1 PCDHGA4 ASB1 YAP1 CCDC89 GRAMD2B RAB31 MAP1A ADAMTS1 ITGA11 NUMBL FAM8A1 BCL2L2 FSTL1 NFE2 NPR2 PLPPR2 EPHB3 KDELR3 TNFRSF1A MDGA1 SERPING1 SPRED2 VSIR
C1RL STC2 ADM2 ZDHHC9 IRS1 AKR1C3 AGPAT1 ADGRB2 SEPTIN9 ZNF275 UNC5B KDELR2 FKBP9 CTF1 SLC31A1 CRMP1 SLC1A5 ZFAND3 SH3PXD2A CCBE1 ADCY7 RP11-438L7.3 ACVR1 TGFBI PLXNB2
PHLDA3 CDH11 HGD EDIL3 WNK4 PCDHB6 GSE1 RPL29P19 PCYOX1 LINC02881 SYVN1 B4GALT4 FZD7 COL3A1 ELOVL3 TCF21 ARHGAP35 NTF4 TFG MYL9 ADAMTS12 MAGEE1 DLG5 APOBEC3C VLDLR
